Transcription factor: BCL6 (BCL6 transcription repressor)
Species: Homo sapiens
Database: ChEA3 tissue library, fibroblast
Content: genes co-expressed with the factor in samples of this tissue

Co-expressed genes (300):
OSMR IL1R1 SERPING1 THBS2 ANTXR1 C1R ZFP36L1 C1RL JDP2 PEAK1 ADAMTS2 MARF1 SLFN5 SH3PXD2B PDGFRB TNS1 C1S PNRC1 FOSL2 CSF1 TNS2 TRANK1 ANGPTL2 LRP1 H6PD
LAMA4 EVC PER1 NID1 CEBPB PTPRM PAPPA CCN1 RUNX1 MXRA5 CEBPD AEBP1 GALNT15 CREG1 GLIS3 HSPG2 MAN1A1 AHR TNRC18 TGFBR2 IRS2 AC138969.4 GLI3 TBC1D2B KDM6B
NFIX COL3A1 PLBD2 C3 FMOD SVEP1 SLIT3 STAT3 GAS1 FBLN2 ADGRA2 C11orf96 DAB2 CACNA1C RAPH1 NDRG1 SSC5D KLF9 FYN WIPF1 ISLR PML BGN VEGFA SBNO2
ABCA2 LAMB1 TIMP2 SIRPA CTSO KIRREL1 EPAS1 MEF2D SOCS3 JAK1 NATD1 SUSD6 BHLHE40 SNX33 ERN1 NFIL3 SKI CYBRD1 MAML2 APBB2 ECM2 APOL6 FBXL7 FNDC3B LAMB2
NFASC LAMP1 RNF213 ARHGAP21 PRDM2 MMP2 PALM2AKAP2 IQSEC1 FNDC1 CFB ELF1 PPP1R18 CLIP3 HIVEP2 ZFAND3 BOC CH17-472G23.4 PRRX1 ZFP36 CNOT12 ARNT ABL1 OLFML2B MXRA7 DSE
TRIM8 ERAP1 MAP3K12 VSTM4 COL5A1 ADAM12 SPSB1 GRINA CTDSP2 LTBP3 RBMS1 JCAD ALDH1L2 RUSC2 ESYT2 STAT6 SLC2A10 GASK1B TESK1 PLXND1 SSH1 SNED1 SIK3 RARA TNFRSF1A
COL6A1 RPS6KA2 RP11-958N24.1 CTIF ARHGEF2 COL16A1 ZCCHC24 CYTH3 COL12A1 NUCB1 ADM FAM20A NFKB1 CRTC3 COL6A2 PDE4DIP LATS2 MLXIP PARVA LAMC1 TNFSF12 IER3 BAHCC1 SNX9 IL6
VDR CCDC80 METRNL DVL3 OSBPL5 MYADM CCN4 UBE2H LRRC32 PCDHGB7 PACS1 NEK9 VGLL3 SPATA31F1 LMCD1 MLLT1 ACE FN1 SRC JUN SPRED2 PODN HLA-E MRC2 KDM2A
FOSB RP11-1212A22.1 ITPRIP APOL1 PPP1R15A B4GALT1 ZBTB4 LAMA2 SH3D19 RABGAP1 PDZRN3 TEP1 MYO1D DAAM2 THNSL2 PPFIBP1 BACE1 ACVRL1 MEDAG GLIS2 VCAN ATXN7 ZBTB47 CSRNP1 HTRA1
CALCOCO1 CERCAM TNFAIP3 BCL9L TPCN1 PLSCR4 ADGRD1 SELENON STIM1 FOXO3 WBP1L ATF3 MAP4K4 ADAMTS10 C1QTNF5 NFIC ATP8B2 PGRMC2 RECK ITPRIPL2 RAB3IL1 EGR1 RIPK1 PTPN21 NFE2L1
DENND2B VGLL4 AOX1 PODNL1 FLRT2 JUNB DUSP1 RASD1 WNK1 SYNPO2 LRP10 HHIPL1 PPDPF ATRN MECP2 SOS1 TMEM119 DNAAF9 KLF7 NCKAP5L ZNFX1 APOL3 PDE4A KLF2 ADCY7
ITGAV ANO6 SPON1 NCOA3 IRAK3 CDC42BPB ATF7 GAA RERE EGR3 KCND3 FBN1 NRBP2 RAB44 EPHX1 FAM20C NPIPA1 KIF26B FKBP9 NAV1 WDR81 SERPINF1 SCARB2 RAB5B PPARD
